# Osteopenia

Organism: Homo sapiens
Source: DisGeNET, curated associations
Class: Disease or Syndrome

Associated genes (15):
- ESR1 (estrogen receptor 1): score 0.50; CTD; 1 papers
- IGF1 (insulin like growth factor 1): score 0.48; CTD; 1 papers
- MMP2 (matrix metallopeptidase 2): score 0.44; CTD; 1 papers
- CTC1 (CST telomere replication complex component 1): score 0.40; CTD; 1 papers
- ALPL (alkaline phosphatase, biomineralization associated): score 0.30; CTD; 1 papers
- CYP27A1 (cytochrome P450 family 27 subfamily A member 1): score 0.30; CTD; 1 papers
- DHCR7 (7-dehydrocholesterol reductase): score 0.30; CTD; 1 papers
- GC (GC vitamin D binding protein): score 0.30; CTD; 1 papers
- KCNMA1 (potassium calcium-activated channel subfamily M alpha 1): score 0.30; CTD; 1 papers
- LRP2 (LDL receptor related protein 2): score 0.30; CTD; 1 papers
- SLC20A1 (solute carrier family 20 member 1): score 0.30; CTD; 1 papers
- SLC5A6 (solute carrier family 5 member 6): score 0.30; GENOMICS_ENGLAND; 1 papers
- ANKRD11 (ankyrin repeat domain 11): score 0.30; CTD; 1 papers
- CYP2R1 (cytochrome P450 family 2 subfamily R member 1): score 0.30; CTD; 1 papers
- PHOSPHO1 (phosphoethanolamine/phosphocholine phosphatase 1): score 0.30; CTD; 1 papers

UMLS: C0029453
